# protein transport from ciliary membrane to plasma membrane

Organism: Gallus gallus
Source: Gene Ontology annotations
Aspect: biological process
Evidence codes: IEA electronic annotation

The directed movement of protein from ciliary membrane to plasma membrane.

Genes annotated directly (2):
- RILPL1 (Rab interacting lysosomal protein like 1): involved in, IEA
- RILPL2 (Rab interacting lysosomal protein like 2): involved in, IEA

Identifier: GO:1903445
Parent terms: is a protein transport within lipid bilayer; is a establishment of protein localization to plasma membrane; is a protein localization to plasma membrane
